HP_GLUTARIC_ACIDURIA
Homo sapiens, MSigDB 2026.2.Hs, Human Phenotype Ontology

Glutaric aciduria. The concentration of glutaric acid in the urine, normalized for urine concentration, is above the upper limit of normal. [HPO_CONTRIBUTOR:gcarletti]

Exact source: HP:0003150

Members (8):
D2HGDH, ETFA, ETFB, ETFDH, GCDH, HMGCL, NFU1, SUGCT
